RNA NAD+-cap (NAD+-forming) hydrolase activity
Candidozyma auris, Gene Ontology annotations

Catalysis of the reaction: a 5'-end NAD+-phospho-ribonucleoside in mRNA + H2O = a 5'-end phospho-ribonucleoside in mRNA + H+ + NAD+.

Identifier: GO:0110152
Synonyms: RNA NAD-cap (NAD-forming) hydrolase activity
Parent terms: is a hydrolase activity, acting on acid anhydrides, in phosphorus-containing anhydrides; is a catalytic activity, acting on RNA
Aspect: molecular function
Evidence codes: IEA electronic annotation

Genes annotated directly (1):
- B9J08_002299: enables, IEA
